Organism: Mus musculus (genes given as human orthologs)
Source: Harmonizome dataset MPO Gene-Phenotype Associations
Set type: phenotype
Association: gene-phenotype associations from phenotyping studies of knockout mice
Measurement: association by various assays depending on phenotype

Genes (519):
A1CF, AATF, ABCE1, ACACA, ACLY, ACTB, ACTR3, ACVR1, ADAMTS9, ADNP, AGO2, AHCTF1, ALAS1, ALG5, ALPG, AMD1, AMOT, ANAPC2, AP1G1, AP2M1, APC, APEX1, ARC, ARFGEF2, ARID1A,
ARPC3, ASH2L, ASIP, ATAD3A, ATOH8, ATP6V0C, ATR, AURKA, B3GALNT1, B3GNT5, BARD1, BECN1, BIRC5, BMP4, BMP5, BMPR1A, BMPR2, BPTF, BRCA1, BRCA2, BRK1, BSG, BTF3, BUB1, BUB1B,
BUB3, BYSL, CAMLG, CAPN2, CAPN5, CASP8AP2, CCDC174, CCNA2, CCNK, CCNT2, CCT3, CDAN1, CDC20, CDC25A, CDC42, CDC45, CDC7, CDC73, CDCA8, CDH1, CDK1, CDK11A, CDK2AP1, CDK8, CDX2,
CENPA, CENPE, CENPU, CHAF1A, CHCHD3, CHEK1, CHKA, CHMP4B, CHRD, CIAO3, CLNS1A, CNOT3, COPS2, COPS3, COPS5, COPS6, CPAP, CRIPT, CSE1L, CSNK2B, CTCF, CTDNEP1, CTNNA1, CTNNB1, CTTN,
CUL1, CUL3, CXXC1, CYFIP1, CYP17A1, DAB2, DAD1, DCAF1, DDAH1, DDX20, DGCR8, DHX29, DHX36, DHX9, DICER1, DIDO1, DLD, DMAP1, DMBT1, DNAJA3, DNAJC17, DPAGT1, DRAP1, DSC3, DSG2,
DSP, DTL, DYNC1H1, E4F1, ECT2, EEF1E1, EFNB2, EGFR, EIF2S2, EIF6, ELF5, ELL, EMG1, ENDOG, ENO1, EOMES, EPB41L5, ERCC2, ERCC3, ESCO2, ESPL1, ETS2, EVX1, EXT1, EXT2,
EZH2, FAF1, FASN, FBL, FBN1, FBXL5, FBXO5, FEN1, FERMT2, FGF4, FGFR1, FGFR2, FGL2, FH, FKTN, FLCN, FLII, FRS2, FXN, G2E3, GADD45GIP1, GAPDH, GATA4, GATA6, GCLC,
GDF3, GEMIN2, GGN, GINS1, GINS4, GJB3, GLI3, GLUL, GMNN, GNE, GNL3, GNPNAT1, GPI, GPX4, GRB2, GTF3C1, GUCY1B1, H2AZ1, HAND1, HDHD2, HGS, HIF1A, HINFP, HK2, HMGCR,
HNF1B, HNRNPC, HNRNPL, HSBP1, HSD17B12, HSP90B1, HSPA5, HSPD1, HTT, HYOU1, ILK, IMPDH2, INTS1, INTS6, IPO9, IPPK, ITGB1, KAT5, KAT8, KDM1A, KIF11, KIF22, KIT, KITLG, KLF5,
KMT2A, KMT2B, KMT5A, KNL1, KPNB1, LAMA1, LAMB1, LAMC1, LAMTOR1, LIAS, LIFR, LIG3, LIMS1, LIN9, LRP6, LRPPRC, LSM4, LTBP2, MACF1, MAD2L1, MAP1B, MAPK1, MAPK8IP1, MAX, MBD3,
MBTPS1, MCL1, MCM10, MCM4, MDM2, MDM4, MED1, MED12, MED21, MET, METAP2, MIS18A, MNAT1, MRC1, MST1R, MTAP, MTBP, MTCH2, MTOR, MYBL2, MYH9, MYL1, NANOG, NASP, NBN,
NCAPG2, NCDN, NCKAP1, NDEL1, NDUFAF7, NDUFV2, NELFB, NES, NF2, NFE2L1, NLE1, NMT1, NODAL, NR4A3, NR5A2, NR6A1, NRBP1, NRF1, NUP133, NUP214, NUP62, NUSAP1, ODC1, ODF2, PAFAH1B1,
PALB2, PARG, PAX3, PAX6, PAXIP1, PCNA, PCSK1, PCSK5, PCYT1A, PDCD10, PDCD2, PELO, PES1, PFAS, PFDN2, PFKFB3, PFN1, PGM3, PHB1, PHB2, PHF5A, PIK3C3, PIK3CB, PIKFYVE, PITPNB,
PKM, PKNOX1, PLA2G3, PLCB3, PLK1, PLK4, PLRG1, PMPCB, PNN, POFUT2, POLD1, POLE, POLG, POLG2, POMT2, POT1, POU2F1, POU5F1, PPHLN1, PPM1B, PPP1R10, PPP1R12A, PPP1R8, PPP2CA, PPP4C,
PPRC1, PRICKLE1, PRKRA, PRMT1, PRPF19, PSMC3, PSMC4, PSMD4, PSMD7, PSMG1, PTBP1, PTEN, PTK2, PTPMT1, PTPN11, QKI, RAC1, RACGAP1, RAD50, RAD51, RAD51B, RAD51C, RAE1, RAI1, RANGAP1,
RAPGEF1, RBBP6, RBBP8, RBM19, RBPJ, RBX1, REV3L, RFK, RFX1, RGS14, RGS4, RIC8A, RINT1, ROCK1, RPA1, RPL38, RPS19, RPSA, RPTOR, RYBP, S100A8, SALL4, SBDS, SCO2, SDHD,
SEC24D, SECISBP2, SERPINB5, SERPIND1, SETD1A, SETDB1, SF1, SF3A1, SF3B1, SIN3A, SKIC2, SKIL, SLC2A3, SLC34A2, SLC40A1, SMAD2, SMAD4, SMARCA4, SMARCA5, SMARCB1, SMARCC1, SMG1, SMN1, SNAI1, SNAP23,
SNRNP200, SOX2, SPINT2, SPOUT1, SRRT, SRSF1, SRSF2, SRSF3, SSB, SSRP1, STAT3, STIM1, STX4, STXBP3, SUDS3, SUPV3L1, SUZ12, TADA3, TAF10, TAF6, TAF8, TAL1, TARDBP, TBC1D14, TBP,
TBXT, TEAD4, TENM4, TERF1, TFAP2C, TGS1, THAP11, THOC1, THOC5, TIMELESS, TIMM23, TINF2, TJP2, TKT, TLN1, TLX2, TMED10, TNNT2, TOP1, TOP3A, TOPBP1, TPI1, TPM3, TPT1, TRAIP,
TRIM28, TRIM33, TRPM7, TRRAP, TSG101, TSHZ2, TSIX, TTYH1, TUBG1, TWNK, TXN, TXNRD1, TYR, UBA3, UBE2I, UBE2N, UBE2Q1, UBR3, UGCG, UGDH, UNC45B, UPF1, UROD, UROS, USP16,
USP5, USP7, VAV1, VCP, VEGFA, VEZT, VPS13D, VPS41, WDR1, WDR36, WEE1, XAB2, XRCC1, ZBTB17, ZFR, ZNF24, ZNF281, ZNF335, ZNF830

Gene list: embryonic lethality prior to tooth bud stage
death prior to the appearance of tooth buds (Mus: E12-E12.5) (Mammalian Phenotype Ontology, MP_0013293)
Link: http://www.informatics.jax.org/searches/Phat.cgi?id=MP:0013293
